Organism: Homo sapiens
Source: CellMarker 2.0
Tissue: Nasal epithelium
Condition: normal

Marker genes (7):
- KRT5 (keratin 5): experiment (PMID 34003804)
- MUC5AC (mucin 5AC, oligomeric mucus/gel-forming): experiment (PMID 34003804)
- FOXJ1 (forkhead box J1): experiment (PMID 34003804)
- KRT15 (keratin 15): experiment (PMID 34003804)
- SERPINB4 (serpin family B member 4): experiment (PMID 34003804)
- SCGB1A1 (secretoglobin family 1A member 1): experiment (PMID 34003804)
- KRT7 (keratin 7): experiment (PMID 34003804)

Cell type: Epithelial cell, Nasal epithelium
Cell Ontology: CL:0000066
Papers: Nasal ciliated cells are primary targets for SARS-CoV-2 replication in the early stage of COVID-19. The Journal of clinical investigation 2021 (PMID 34003804)
